Phenotype: anophthalmia
Species: Mus musculus
Database: Mouse Genome Informatics, Mammalian Phenotype annotations of single-gene genotypes
Description: absence of the globe and ocular tissue from the orbit, with or without the presence of ocular adnexa (eyelids, conjunctiva, and lacrimal apparatus); remnants of the globe sometimes appear in ectopic locations
Identifier: MP:0001293
Synonyms: absence of eyes; absent eyes; eyeless
Parent terms: is a abnormal eye morphology

Genes whose perturbation gives this phenotype (264):
- 1700025G04Rik: 1700025G04Rik<em1(IMPC)Mbp>/1700025G04Rik<em1(IMPC)Mbp>
- 1700034E13Rik: 1700034E13Rik<em1(IMPC)Mbp>/1700034E13Rik<em1(IMPC)Mbp>
- 2700054A10Rik: 2700054A10Rik<em2(IMPC)Mbp>/2700054A10Rik<em2(IMPC)Mbp>
- Abce1 (ATP-binding cassette, sub-family E member 1): Abce1<tm1b(EUCOMM)Hmgu>/Abce1<+>
- Ablim3: Ablim3<em1(IMPC)Tcp>/Ablim3<em1(IMPC)Tcp>
- Acvr2a: Acvr2a<tm1.1(KOMP)Vlcg>/Acvr2a<tm1.1(KOMP)Vlcg>
- Adam17: Adam17<woe>/Adam17<woe> PMID:20194968
- Adam7: Adam7<em1(IMPC)Ccpcz>/Adam7<em1(IMPC)Ccpcz>
- Aff4: Aff4<em1(IMPC)Mbp>/Aff4<em1(IMPC)Mbp>
- Ahdc1 (AT hook, DNA binding motif, containing 1): Ahdc1<em#Oro>/? PMID:35585237
- Alkbh1: Alkbh1<tm1Klng>/Alkbh1<tm1Klng> PMID:21072209; Alkbh1<tm1Klng>/Alkbh1<+> PMID:21072209
- Alx1 (ALX homeobox 1): Alx1<em1Jian>/Alx1<em1Jian> PMID:35127681
- Amt: Amt<em1(IMPC)Tcp>/Amt<em1(IMPC)Tcp>
- Anapc15: Anapc15<tm1.1(KOMP)Vlcg>/Anapc15<tm1.1(KOMP)Vlcg>
- Ankrd52: Ankrd52<em1(IMPC)J>/Ankrd52<em1(IMPC)J>
- Ap3b1: Ap3b1<pe-rim2>/Ap3b1<pe-rim2> PMID:9434937
- Apln: Apln<tm1Ntak>/Apln<tm1Ntak> PMID:18200044
- Asb7: Asb7<em1(IMPC)Ccpcz>/Asb7<em1(IMPC)Ccpcz>
- Asxl1: Asxl1<tm1.2Iaai>/Asxl1<tm1.2Iaai> PMID:24218140; Asxl1<tm1.1Mjxu>/Asxl1<tm1.1Mjxu> PMID:24255920
- Atg9b (autophagy related 9B): Atg9b<tm1b(KOMP)Mbp>/Atg9b<tm1b(KOMP)Mbp>
- Atp13a1: Atp13a1<em1(IMPC)Tcp>/Atp13a1<em1(IMPC)Tcp>; Atp13a1<em1(IMPC)Tcp>/Atp13a1<+>
- Atp8b1: Atp8b1<em1(IMPC)Tcp>/Atp8b1<em1(IMPC)Tcp>
- Axin2 (axin 2): Axin2<tm1b(KOMP)Wtsi>/Axin2<tm1b(KOMP)Wtsi>
- b2b1511.2Clo: b2b1511.2Clo/b2b1511.2Clo
- b2b1511Clo: b2b1511Clo/b2b1511Clo
- b2b1625Clo: b2b1625Clo/b2b1625Clo
- b2b1709Clo: b2b1709Clo/b2b1709Clo
- b2b1963Clo: b2b1963Clo/b2b1963Clo
- b2b2012.1Clo: b2b2012.1Clo/b2b2012.1Clo
- b2b2012.2Clo: b2b2012.2Clo/b2b2012.2Clo
- b2b2012Clo: b2b2012Clo/b2b2012Clo
- b2b2110.2Clo: b2b2110.2Clo/b2b2110.2Clo
- b2b2110Clo: b2b2110Clo/b2b2110Clo
- b2b2153.2Clo: b2b2153.2Clo/b2b2153.2Clo
- b2b2153Clo: b2b2153Clo/b2b2153Clo
- b2b2696.2Clo: b2b2696.2Clo/b2b2696.2Clo
- b2b2738Clo: b2b2738Clo/b2b2738Clo
- b2b2739Clo: b2b2739Clo/b2b2739Clo
- b2b2815Clo: b2b2815Clo/b2b2815Clo
- b2b2966Clo: b2b2966Clo/b2b2966Clo
- b2b508.2Clo: b2b508.2Clo/b2b508.2Clo
- b2b508Clo: b2b508Clo/b2b508Clo
- b2b827Clo: b2b827Clo/b2b827Clo
- b2b940Clo: b2b940Clo/b2b940Clo
- b2b972Clo: b2b972Clo/b2b972Clo
- Babam1: Babam1<em1(IMPC)Ccpcz>/Babam1<em1(IMPC)Ccpcz>
- Bag5: Bag5<em1(IMPC)Mbp>/Bag5<em1(IMPC)Mbp>
- Bbs1: Bbs1<em1(IMPC)Mbp>/Bbs1<+>
- bh: bh/bh
- Bmi1: Bmi1<tm1.1(KOMP)Vlcg>/Bmi1<+>
- Bmp4: Bmp4<tm1Blh>/Bmp4<+> PMID:9268572; Bmp4<tm2Blh>/Bmp4<+> PMID:16624858; Bmp4<tm1.1Jlch>/Bmp4<tm2Blh> PMID:16624858
- Bmp7 (bone morphogenetic protein 7): Bmp7<tm1Rob>/Bmp7<tm1Rob> PMID:7590254; Bmp7<tm1Kry>/Bmp7<tm1Kry> PMID:7590255; Bmp7<tm1.2Dgra>/Bmp7<tm1.2Dgra> PMID:19247966; 1 more
- Btbd7 (BTB domain containing 7): Btbd7<em1(IMPC)Ccpcz>/Btbd7<em1(IMPC)Ccpcz>
- C1qtnf12: C1qtnf12<em1(IMPC)Mbp>/C1qtnf12<em1(IMPC)Mbp>
- Capn15: Capn15<tm2d(EUCOMM)Hmgu>/Capn15<tm2d(EUCOMM)Hmgu> PMID:32885237
- Cc2d2a: Cc2d2a<b2b1035Clo>/Cc2d2a<b2b1035Clo>; Cc2d2a<tm1Asw>/Cc2d2a<tm1Asw> PMID:24947469
- Ccn3 (cellular communication network factor 3): Ccn3<em1(IMPC)Mbp>/Ccn3<em1(IMPC)Mbp>
- Cdk20: Cdk20<em1(IMPC)Bay>/Cdk20<em1(IMPC)Bay>
- Cep135: Cep135<em1(IMPC)J>/Cep135<em1(IMPC)J>
- Chd1: Chd1<tm1b(KOMP)Wtsi>/Chd1<+>
- Chd2: Chd2<Gt(RRBO46)Byg>/Chd2<Gt(RRBO46)Byg> PMID:18386809
- Cnbp: Cnbp<m1Hrb>/Cnbp<+> PMID:12588852
- Cndp2: Cndp2<em1(IMPC)Mbp>/Cndp2<em1(IMPC)Mbp>
- Cpap: Cpap<tm1a(EUCOMM)Wtsi>/Cpap<tm1a(EUCOMM)Wtsi> PMID:23166506
- Cplane2: Cplane2<b2b2804Clo>/Cplane2<b2b2804Clo>
- Cpxm1: Cpxm1<em1(IMPC)Tcp>/Cpxm1<em1(IMPC)Tcp>
- Crbn: Crbn<tm1.1Ble>/Crbn<tm1.1Ble> PMID:30064974
- Crkl: Crkl<snoopy>/Crkl<snoopy> PMID:25565927
- Csgalnact1: Csgalnact1<tm1.1Migar>/Csgalnact1<tm1.1Migar> PMID:30459452
- Ctnnb1: Ctnnb1<Bfc>/Ctnnb1<+> PMID:21228006
- Ctnnbip1: Ctnnbip1<tm1Taki>/Ctnnbip1<tm1Taki> PMID:15148409
- Dach2: Dach2<em1(IMPC)Ccpcz>/Dach2<em1(IMPC)Ccpcz>
- dblr: dblr/dblr PMID:12648495
- Dcaf15: Dcaf15<tm1a(EUCOMM)Hmgu>/Dcaf15<tm1a(EUCOMM)Hmgu>
- Dkk1: Dkk1<tm1Lmgd>/Dkk1<tm1Lmgd> PMID:11702953
- Dnah11: Dnah11<b2b1289Clo>/Dnah11<b2b1289Clo>
- Dzip1l: Dzip1l<em1(IMPC)J>/Dzip1l<em1(IMPC)J>
- Ehd1: Ehd1<tm1.2Haba>/Ehd1<tm1.2Haba> PMID:20359371
- Elavl1: Elavl1<tm1b(EUCOMM)Hmgu>/Elavl1<tm1b(EUCOMM)Hmgu>
- Eloa: Eloa<em1(IMPC)Mbp>/Eloa<+>
- Ercc4: Ercc4<em1(IMPC)J>/Ercc4<em1(IMPC)J>
- Ermp1: Ermp1<b2b2633Clo>/Ermp1<b2b2633Clo>
- exma (exencephaly and severe microphthalmia/anophthalmia): exma/Y PMID:11956759; exma/exma<+> PMID:11956759
- ey2: ey2/ey2 PMID:17247120
- Ey3: Ey3/Ey3<+> PMID:16332269
- ey4: ey4/ey4 PMID:16332269
- eyl2: eyl2/eyl2 PMID:16332269
- eyl5: eyl5/eyl5
- Fam32a: Fam32a<em1(IMPC)Mbp>/Fam32a<+>
- Fat1: Fat1<tm1Cfc>/Fat1<tm1Cfc> PMID:12724416
- Fbxw9: Fbxw9<tm1a(EUCOMM)Wtsi>/Fbxw9<tm1a(EUCOMM)Wtsi>
- Fkbp8 (FK506 binding protein 8): Fkbp8<tm1Tili>/Fkbp8<tm1Tili> PMID:15105374
- Fmo3: Fmo3<em1(IMPC)Mbp>/Fmo3<em1(IMPC)Mbp>
- Focad: Focad<em1(IMPC)Bay>/Focad<em1(IMPC)Bay>
- Foxd4: Foxd4<em1(IMPC)Mbp>/Foxd4<em1(IMPC)Mbp>
- Foxe3: Foxe3<em1(IMPC)Mbp>/Foxe3<em1(IMPC)Mbp>
- Foxh1: Foxh1<b2b2662Clo>/Foxh1<b2b2662Clo>
- Frem1: Frem1<heb>/Frem1<heb> PMID:6793660
- Frem2: Frem2<my-F11>/Frem2<my-F11> PMID:16087869; Frem2<b2b3270Clo>/Frem2<b2b3270Clo>
- Frs2: Frs2<tm1Schl>/Frs2<tm1Schl> PMID:15569927
- Fuz: Fuz<Gt(OSTGST001398)Lex>/Fuz<Gt(OSTGST001398)Lex> PMID:19767740; Fuz<Gt(OSTGST001398)Lex>/Fuz<Gt(OSTGST001398)Lex> PMID:21935430; Fuz<b2b1273Clo>/Fuz<b2b1273Clo>; 1 more
- Gapvd1: Gapvd1<em1(IMPC)Mbp>/Gapvd1<+>
- Garnl3: Garnl3<em1(IMPC)Bay>/Garnl3<+>
- Gas2l2 (growth arrest-specific 2 like 2): Gas2l2<tm1a(KOMP)Wtsi>/Gas2l2<tm1a(KOMP)Wtsi>
- Ggnbp2: Ggnbp2<tm1b(KOMP)Wtsi>/Ggnbp2<tm1b(KOMP)Wtsi>
- Gldc: Gldc<b2b2679Clo>/Gldc<b2b2679Clo>
- Gli3: Gli3<TgBR>/Gli3<TgBR> PMID:12112872; Gli3<Xt>/Gli3<Xt> PMID:6049666
- Gng12: Gng12<em1(IMPC)Tcp>/Gng12<em1(IMPC)Tcp>
- Gp2: Gp2<em1(IMPC)Mbp>/Gp2<em1(IMPC)Mbp>
- Gpa33: Gpa33<tm2b(KOMP)Wtsi>/Gpa33<tm2b(KOMP)Wtsi>
- Grik5 (glutamate receptor, ionotropic, kainate 5 (gamma 2)): Grik5<em1(IMPC)Mbp>/Grik5<em1(IMPC)Mbp>
- Grip1: Grip1<eb>/Grip1<eb>
- Gulo: Gulo<em1(IMPC)Ccpcz>/Gulo<em1(IMPC)Ccpcz>
- H4c16: H4c16<em1(IMPC)Mbp>/H4c16<em1(IMPC)Mbp>
- Hacd3: Hacd3<em1(IMPC)Mbp>/Hacd3<em1(IMPC)Mbp>
- Hesx1: Hesx1<tm1Icar>/Hesx1<tm1Icar> PMID:19093031; Hesx1<tm1Icar>/Hesx1<tm1Icar> PMID:22007134; Hesx1<tm1(cre)Jpmb>/Hesx1<tm1(cre)Jpmb> PMID:17360769; 7 more
- Hhex: Hhex<tm1Rbe>/Hhex<tm1Rbe> PMID:10804184
- Ift140: Ift140<cauli>/Ift140<cauli> PMID:23469164
- Ift172: Ift172<tm1Lmgd>/Ift172<tm1Lmgd> PMID:18930042
- Il9r: Il9r<em1(IMPC)Mbp>/Il9r<em1(IMPC)Mbp>
- Ino80c: Ino80c<em1(IMPC)J>/Ino80c<em1(IMPC)J>
- Inpp5e: Inpp5e<tm1.2Ssch>/Inpp5e<tm1.2Ssch> PMID:19668215; Inpp5e<m1Tc>/Inpp5e<m1Tc> PMID:22384391; Inpp5e<tm1.1(KOMP)Vlcg>/Inpp5e<tm1.1(KOMP)Vlcg>
- Inpp5j: Inpp5j<em1(IMPC)Mbp>/Inpp5j<em1(IMPC)Mbp>
- Ipo7: Ipo7<em1(IMPC)Mbp>/Ipo7<+>
- Itgb6: Itgb6<em1(IMPC)Ccpcz>/Itgb6<em1(IMPC)Ccpcz>
- Jmjd6: Jmjd6<tm1Gbf>/Jmjd6<tm1Gbf> PMID:15345036
- Jun: Jun<em1(IMPC)Mbp>/Jun<+>
- Katnb1: Katnb1<tm1a(EUCOMM)Hmgu>/Katnb1<tm1a(EUCOMM)Hmgu> PMID:25521379
- Kcnt1: Kcnt1<em1(IMPC)Mbp>/Kcnt1<em1(IMPC)Mbp>
- Kif20b: Kif20b<ddvl>/Kif20b<ddvl> PMID:29208648
- Kif7: Kif7<b2b2254Clo>/Kif7<b2b2254Clo>
- Lama5 (laminin, alpha 5): Lama5<b2b2966.1Clo>/Lama5<b2b2966.1Clo>
- lg: lg<St>/lg<St>
- Lhfpl6: Lhfpl6<em1(IMPC)Mbp>/Lhfpl6<em1(IMPC)Mbp>
- Lhx2: Lhx2<tm1Dra>/Lhx2<tm1Dra> PMID:9247336; Lhx2<tm1Lcar>/Lhx2<tm1Lcar> PMID:20386748
- Lrch2 (leucine-rich repeats and calponin homology (CH) domain containing 2): Lrch2<em1(IMPC)Mbp>/Lrch2<em1(IMPC)Mbp>
- Lrp2: Lrp2<tm1Her>/Lrp2<tm1Her> PMID:8710893; Lrp2<27SH>/Lrp2<27SH> PMID:22555591; Lrp2<b2b2671Clo>/Lrp2<b2b2671Clo>
- Lrp6: Lrp6<Cd>/Lrp6<Cd>
- Lrrc8a: Lrrc8a<tm1.1(KOMP)Vlcg>/Lrrc8a<tm1.1(KOMP)Vlcg>
- Luc7l: Luc7l<em1(IMPC)Mbp>/Luc7l<em1(IMPC)Mbp>
- Mab21l2: Mab21l2<em1(IMPC)Mbp>/Mab21l2<+>
- Malrd1: Malrd1<em1(IMPC)Mbp>/Malrd1<em1(IMPC)Mbp>
- Mapk6: Mapk6<em1(IMPC)Mbp>/Mapk6<+>
- Mcl1: Mcl1<em1(IMPC)Mbp>/Mcl1<+>
- Megf8: Megf8<b2b288Clo>/Megf8<b2b288Clo>; Megf8<b2b1702.2Clo>/Megf8<b2b1702.2Clo>; b2b1702Clo/b2b1702Clo
- Mettl4: Mettl4<em1Dfel>/Mettl4<em1Dfel> PMID:30982744
- Mfsd1: Mfsd1<em1(IMPC)Tcp>/Mfsd1<+>
- Mgst2: Mgst2<em1(IMPC)Mbp>/Mgst2<em1(IMPC)Mbp>
- Mitf: Mitf<Mi-H>/Mitf<Mi-H> PMID:11929848; Mitf<Mi-Or>/Mitf<Mi-Or>
- Mks1: Mks1<hlb614>/Mks1<hlb614> PMID:21045211; Mks1<tm1a(EUCOMM)Wtsi>/Mks1<tm1a(EUCOMM)Wtsi> PMID:23454480
- Mmachc: Mmachc<tm1.1(NCOM)Mfgc>/Mmachc<tm1.1(NCOM)Mfgc> PMID:32941884; Mmachc<em1.1Poche>/Mmachc<em1.1Poche> PMID:32941884
- Mmp15: Mmp15<tm1b(KOMP)Wtsi>/Mmp15<tm1b(KOMP)Wtsi>
- Mogs: Mogs<tm1(KOMP)Vlcg>/Mogs<+>
- Mpp1: Mpp1<em1(IMPC)Ccpcz>/Mpp1<em1(IMPC)Ccpcz>
- Mtf1: Mtf1<tm1b(KOMP)Wtsi>/Mtf1<tm1b(KOMP)Wtsi>
- Mycbp2: Mycbp2<em1(IMPC)Mbp>/Mycbp2<+>
- Myct1: Myct1<em1(IMPC)Mbp>/Myct1<em1(IMPC)Mbp>
- Myo10: Myo10<m1J>/Myo10<m1J> PMID:29229982; Myo10<tm1d(KOMP)Wtsi>/Myo10<tm1d(KOMP)Wtsi> PMID:29229982
- Nat2: Nat2<tm1Esim>/Nat2<+> PMID:17487534
- Ndst1: Ndst1<tm1.1Grob>/Ndst1<tm1.1Grob> PMID:16020517; Ndst1<b2b2230Clo>/Ndst1<b2b2230Clo>
- Nifk: Nifk<em1(IMPC)Mbp>/Nifk<+>
- Nosip: Nosip<Gt(OST138992)Lex>/Nosip<Gt(OST138992)Lex> PMID:25546391
- Notum: Notum<em1(IMPC)Tcp>/Notum<em1(IMPC)Tcp>
- Npm1 (nucleophosmin 1): Npm1<tm1Ppp>/Npm1<tm1Ppp> PMID:16007073
- Nprl2: Nprl2<tm1.2Bpt>/Nprl2<tm1.2Bpt> PMID:26166573
- Nxn: Nxn<tm1a(EUCOMM)Wtsi>/Nxn<+>
- Oas1c: Oas1c<em1(IMPC)Ccpcz>/Oas1c<em1(IMPC)Ccpcz>
- Or1e32: Or1e32<em1(IMPC)Mbp>/Or1e32<em1(IMPC)Mbp>
- Otx2: Otx2<tm1Sia>/Otx2<+> PMID:7590242; Otx2<tm2(Otx1)Sia>/Otx2<tm2(Otx1)Sia> PMID:9895322; Otx2<tm12.1Asim>/Otx2<tm12.1Asim> PMID:24234651
- Pax6 (paired box 6): Pax6<Sey>/Pax6<Sey> PMID:7649798; Pax6<4Neu>/Pax6<4Neu> PMID:11779807; Pax6<3Neu>/Pax6<3Neu> PMID:11779807; 16 more
- Pcnt (pericentrin (kendrin)): Pcnt<Gt(RRU388)Byg>/Pcnt<Gt(RRU388)Byg> PMID:25220058; Pcnt<em1(IMPC)Mbp>/Pcnt<+>
- Pcsk6: Pcsk6<tm1Rob>/Pcsk6<tm1Rob> PMID:21183657
- Pdik1l: Pdik1l<em1(IMPC)Mbp>/Pdik1l<em1(IMPC)Mbp>
- Pdpk1: Pdpk1<tm1.2Mlw>/Pdpk1<tm1.2Mlw> PMID:12110585
- Pfas: Pfas<Sofa>/Pfas<+> PMID:26234751; Pfas<Sofa-2J>/Pfas<+> PMID:26234751; Pfas<Sofa-3J>/Pfas<+> PMID:26234751; 2 more
- Pgap1: Pgap1<oto>/Pgap1<oto> PMID:10529425; Pgap1<oto>/Pgap1<tm1Asp> PMID:19593386; Pgap1<oto>/Pgap1<oto> PMID:19593386
- Pgbd1: Pgbd1<em1(IMPC)Tcp>/Pgbd1<em1(IMPC)Tcp>
- Pgbd5: Pgbd5<em1(IMPC)Tcp>/Pgbd5<em1(IMPC)Tcp>
- Pign (phosphatidylinositol glycan anchor biosynthesis, class N): Pign<em1(IMPC)Mbp>/Pign<em1(IMPC)Mbp>
- Pitx3: Pitx3<tm1.1(KOMP)Vlcg>/Pitx3<tm1.1(KOMP)Vlcg>
- Plppr5: Plppr5<em1(IMPC)Ccpcz>/Plppr5<em1(IMPC)Ccpcz>
- Prkab1 (protein kinase, AMP-activated, beta 1 non-catalytic subunit): Prkab1<tm1b(KOMP)Wtsi>/Prkab1<tm1b(KOMP)Wtsi>
- Psph (phosphoserine phosphatase): Psph<tm1.1(KOMP)Vlcg>/Psph<tm1.1(KOMP)Vlcg>
- Ptchd3: Ptchd3<em1(IMPC)Mbp>/Ptchd3<em1(IMPC)Mbp>
- Ptprz1: Ptprz1<em1(IMPC)Ccpcz>/Ptprz1<em1(IMPC)Ccpcz>
- Pxdn: Pxdn<em1(IMPC)J>/Pxdn<em1(IMPC)J>
- Pygo2 (pygopus 2): Pygo2<tm1b(EUCOMM)Wtsi>/Pygo2<tm1b(EUCOMM)Wtsi>
- Qars1: Qars1<em1(IMPC)Mbp>/Qars1<+>
- Qsox1: Qsox1<b2b2673Clo>/Qsox1<b2b2673Clo>
- Rab23: Rab23<opb>/Rab23<opb> PMID:9250866
- Rab34: Rab34<tm1b(EUCOMM)Hmgu>/Rab34<tm1b(EUCOMM)Hmgu>
- Rac1: Rac1<em1(IMPC)Mbp>/Rac1<+>
- Ranbp17: Ranbp17<em1(IMPC)Tcp>/Ranbp17<em1(IMPC)Tcp>
- Rax: Rax<tm1Mjam>/Rax<tm1Mjam> PMID:15789424; Rax<tm1Lwd>/Rax<tm1Lwd> PMID:15789424; Rax<tm1.2Lwd>/Rax<tm1.2Lwd> PMID:15789424; 3 more
- Rbm22: Rbm22<em1(IMPC)Mbp>/Rbm22<+>
- Rbm25: Rbm25<em1(IMPC)J>/Rbm25<+>
- Rbm45: Rbm45<em1(IMPC)J>/Rbm45<em1(IMPC)J>
- Rela: Rela<tm1.1Gho>/Rela<tm1.1Gho> PMID:18408078
- Rexo1: Rexo1<em1(IMPC)J>/Rexo1<em1(IMPC)J>
- Rgl1: Rgl1<em1(IMPC)Mbp>/Rgl1<em1(IMPC)Mbp>
- Riok3 (RIO kinase 3): Riok3<em1(IMPC)Mbp>/Riok3<em1(IMPC)Mbp>
- Rit1: Rit1<em1(IMPC)Mbp>/Rit1<em1(IMPC)Mbp>
- Rnd2: Rnd2<em1(IMPC)Mbp>/Rnd2<em1(IMPC)Mbp>
- Rnf10: Rnf10<em1(IMPC)Mbp>/Rnf10<em1(IMPC)Mbp>
- Rnf168: Rnf168<tm2b(EUCOMM)Hmgu>/Rnf168<tm2b(EUCOMM)Hmgu>
- Rpgrip1l: Rpgrip1l<tm1Urt>/Rpgrip1l<tm1Urt> PMID:17558409; Rpgrip1l<tm1a(EUCOMM)Wtsi>/Rpgrip1l<tm1a(EUCOMM)Wtsi>
- S100a1: S100a1<em1(IMPC)Mbp>/S100a1<em1(IMPC)Mbp>
- Sack1d: Fam83d<em1(IMPC)Ccpcz>/Fam83d<em1(IMPC)Ccpcz>
- Shh: Shh<Dsh>/Shh<Dsh>
- Six3: Six3<tm1Gco>/Six3<tm1Gco> PMID:12569128
- Slc22a3: Slc22a3<em1(IMPC)Mbp>/Slc22a3<em1(IMPC)Mbp>
- Slc25a1: Slc25a1<tm1b(EUCOMM)Wtsi>/Slc25a1<tm1b(EUCOMM)Wtsi>
- Slc2a1: Slc2a1<tm1Dcdv>/Slc2a1<tm1Dcdv> PMID:16497725
- Slc36a1: Slc36a1<em1(IMPC)Tcp>/Slc36a1<em1(IMPC)Tcp>
- Slc38a7: Slc38a7<em1(IMPC)Ccpcz>/Slc38a7<em1(IMPC)Ccpcz>
- Slc39a4: Slc39a4<tm1Gka>/Slc39a4<+> PMID:17483098
- Slx4: Slx4<tm1a(EUCOMM)Wtsi>/Slx4<tm1a(EUCOMM)Wtsi> PMID:21240276; Slx4<tm1a(EUCOMM)Wtsi>/Slx4<tm1a(EUCOMM)Wtsi>
- Smarca4 (SWI/SNF related, matrix associated, actin dependent regulator of chromatin, subfamily a, member 4): Smarca4<b2b508.1Clo>/Smarca4<b2b508.1Clo>
- Smg9: Smg9<tm1b(EUCOMM)Wtsi>/Smg9<tm1b(EUCOMM)Wtsi>
- Snx17: Snx17<b2b1625.1Clo>/Snx17<b2b1625.1Clo>
- Snx3: Snx3<tm1.1(KOMP)Vlcg>/Snx3<tm1.1(KOMP)Vlcg>
- Sox2: Sox2<tm1Lpev>/Sox2<tm3Lpev> PMID:16651659; Sox2<tm1Lpev>/Sox2<tm4Lpev> PMID:16651659
- Sp1: Sp1<tm1Phi>/Sp1<+> PMID:17584888
- Spp1: Spp1<tm1.1(KOMP)Vlcg>/Spp1<tm1.1(KOMP)Vlcg>
- Spred1: Spred1<em1(IMPC)Ccpcz>/Spred1<em1(IMPC)Ccpcz>
- Ssu2 (ssu-2 homolog): Ssu2<em1(IMPC)Ccpcz>/Ssu2<em1(IMPC)Ccpcz>
- Stk35: Stk35<em1(IMPC)J>/Stk35<em1(IMPC)J>
- Taar8c: Taar8c<em1(IMPC)Mbp>/Taar8c<em1(IMPC)Mbp>
- Tbc1d32: Tbc1d32<b2b2284Clo>/Tbc1d32<b2b2284Clo>; Tbc1d32<b2b2596Clo>/Tbc1d32<b2b2596Clo>; Tbc1d32<em1(IMPC)J>/Tbc1d32<em1(IMPC)J>
- Tbx1: Tbx1<em1(IMPC)Mbp>/Tbx1<+>
- Tcaf2: Tcaf2<em1(IMPC)Ccpcz>/Tcaf2<em1(IMPC)Ccpcz>
- Tcf21: Tcf21<em1(IMPC)Mbp>/Tcf21<+>
- Tcm: Tcm/Tcm PMID:16104381
- Tcof1: Tcof1<tm1Mjd>/Tcof1<+> PMID:10888597
- Tctn3: Tctn3<em1(IMPC)J>/Tctn3<em1(IMPC)J>
- Tenm4: Tenm4<em1(IMPC)Tcp>/Tenm4<em1(IMPC)Tcp>
- Tfap2a: Tfap2a<tm1Will>/Tfap2a<tm1Will> PMID:9918694; Tfap2a<tm1Jae>/Tfap2a<tm1Jae> PMID:8622765
- Thap1: Thap1<tm1.2Meeh>/Thap1<tm1.2Meeh> PMID:26376866; Thap1<tm1.1Meeh>/Thap1<tm1.2Meeh> PMID:26376866
- tirs: tirs/tirs
- Tm4sf4: Tm4sf4<tm1.1(KOMP)Vlcg>/Tm4sf4<tm1.1(KOMP)Vlcg>
- Tmem107: Tmem107<tm1Lex>/Tmem107<tm1Lex> PMID:28954202
- Tmem209: Tmem209<em1(IMPC)Tcp>/Tmem209<em1(IMPC)Tcp>
- Tmem216: Tmem216<em1Cya>/Tmem216<em1Cya> PMID:38261656
- Tnfrsf11b: Tnfrsf11b<em1(IMPC)Mbp>/Tnfrsf11b<em1(IMPC)Mbp>
- Togaram1: Togaram1<em1(IMPC)J>/Togaram1<em1(IMPC)J>
- Tomt: Tomt<em1(IMPC)Tcp>/Tomt<em1(IMPC)Tcp>
- Trappc10 (trafficking protein particle complex 10): Trappc10<b2b2416Clo>/Trappc10<b2b2416Clo>
- Trp53bp2: Trp53bp2<tm1Xlu>/Trp53bp2<tm1Xlu> PMID:27447114
- Twsg1: Twsg1<tm1.1Mboc>/Twsg1<tm1.1Mboc> PMID:15013800
- Ubn2: Ubn2<em1(IMPC)Tcp>/Ubn2<em1(IMPC)Tcp>
- Uggt1: Uggt1<em1(IMPC)Mbp>/Uggt1<em1(IMPC)Mbp>
- Ugt1a6b: Ugt1a6b<em1(IMPC)Bay>/Ugt1a6b<em1(IMPC)Bay>
- Unc5cl: Unc5cl<em1(IMPC)Mbp>/Unc5cl<em1(IMPC)Mbp>
- Wdpcp: Wdpcp<cys40>/Wdpcp<cys40> PMID:24302887; Wdpcp<tm1.1Clo>/Wdpcp<tm1.1Clo> PMID:24302887
- Wdr11: Wdr11<Gt(Ayu21-KBW205)Imeg>/Wdr11<Gt(Ayu21-KBW205)Imeg> PMID:29263200; Wdr11<em1(IMPC)Mbp>/Wdr11<em1(IMPC)Mbp>
- Wdr19: Wdr19<twto>/Wdr19<twto> PMID:22228095
- Yipf6: Yipf6<em1(IMPC)Mbp>/Yipf6<em1(IMPC)Mbp>
- Yy2 (Yy2 transcription factor): Yy2<em1(IMPC)Mbp>/Yy2<em1(IMPC)Mbp>
- Zbtb5: Zbtb5<tm2b(EUCOMM)Hmgu>/Zbtb5<tm2b(EUCOMM)Hmgu>
- Zfp414 (zinc finger protein 414): Zfp414<em1(IMPC)Bay>/Zfp414<em1(IMPC)Bay>
- Zfp503: Zfp503<em1(IMPC)Mbp>/Zfp503<em1(IMPC)Mbp>
- Zic2: Zic2<iso>/Zic2<iso> PMID:29992973
- Zic5: Zic5<tm1Sia>/Zic5<tm1Sia> PMID:15736266
- Zkscan7: Zkscan7<em1(IMPC)Mbp>/Zkscan7<em1(IMPC)Mbp>
